Organism: Mus musculus
Source: miEAA, GO Annotations indirect mature

microRNAs (9):
- mmu-miR-669f-3p
- mmu-miR-467f
- mmu-miR-466f-3p
- mmu-miR-3965
- mmu-miR-1199-5p
- mmu-miR-361-5p
- mmu-miR-703
- mmu-miR-26a-5p
- mmu-miR-302c-3p

microRNA set: retromer, cargo-selective complex (GO:0030906)
